Factor: LYL1 (LYL1 basic helix-loop-helix family member)
Species: Homo sapiens
Database: ChIP-Atlas target genes
Method: ChIP-seq peaks within 1 kb of the transcription start site, averaged over public experiments; at most 1,000 genes are listed

Genes ranked by mean peak score (1000):
NIBAN3, C3orf86P, LST1, TNNI2, DENND4B, ARHGAP25, MEF2C, LAPTM5, PDLIM2, MTRNR2L8, RASGRP4, CPXM1, RAB11FIP1, CEACAM21, TYROBP, ITGA4, MAP1LC3B2, SIPA1, SIGLEC6, RNF149, NCF4, SYK, SLC39A13, LPXN, ANPEP,
LYL1, ARHGEF18, PKN1, CAB39, HHEX, ARHGAP45, ELMO1, ALOX5AP, SPATC1, RPS6KA1, VAV1, ASPHD2, LUZP1, LILRA5, PLEK, TRAF3IP3, CCL4L2, OCSTAMP, RRM2B, CPQ, ARHGAP4, CALR, RASSF2, IRF5, DOCK8,
RASSF5, PPP1R16B, NLRC4, LY6K, FNTA, GPR18, CD244, SLC35F3, LILRA4, MRTFA, TMEM229B, SLC43A2, EIF4ENIF1, CCL4, BANK1, SDE2, FIGNL2, CYRIB, IGFL3, TOR1AIP1, DSC2, YWHAG, IGFBP7, TACC1, STXBP5,
TPM3, CYB561, LAMP1, RAB32, FABP6, PRTN3, CD53, TAF7, RCAN1, CBFA2T3, CD33, GBGT1, ORAI3, CCM2, ITGA2B, KIF3B, RGS19, OPRL1, WDFY4, PI16, MPO, SCAMP4, ADAT3, ODAD1, BPI,
USP15, TLR4, NCF1, HNRNPC, BNIP3L, APBB1IP, ICAM1, ARSG, PDXK, P3H2, SIGLECL1, NAT1, STX7, FBXW7, DOK3, MAP3K21, SPN, PPCDC, ARID5A, PHF2, PIK3CG, TMEM243, PACC1, CLC, PIK3R2,
DGKZ, CNKSR3, P2RX1, UCP2, MTRNR2L2, LSM2, ARPC2, RALB, GALNT7, CPLX2, CAMP, NFKBID, HCST, TMEM144, ZNF789, MARCHF2, IL18RAP, CENPC, FCER1G, SLC39A3, PIPOX, STOM, NR3C1, NEK8, CLTB,
SACK1A, WSCD2, LRRK1, RBM34, F2RL3, SHANK3, ID3, ABT1, CRIP1, SLC22A15, NOL4L, OSTF1, NMRK1, ELF1, KRT13, PRKD2, BPIFA2, IQGAP2, KLHL6, NDRG2, DHRS9, DELE1, FBXO41, RGS18, SH3BP2,
SCAMP1, MYO1G, ACTR2, ZBTB47, ZNF385A, NCF2, AOAH, NCKAP1L, ZGPAT, ARFRP1, TLR6, MYO1F, FGD2, ADA2, ZNF766, NOS3, MSL2, NAGA, ZFAND2A, UBN2, SIRPB2, ARSB, PIK3AP1, RPL27A, STRADA,
AVIL, CD93, ATAD2B, DEPDC5, ITGAM, SMG6, LILRA2, LAIR1, GAS6, RTN4, CFAP53, AP1B1, LAX1, CBL, PRKAA1, ICAM4, NLRP12, HNRNPUL1, MAP3K8, PPM1M, FSCN3, TIPE1, MYD88, EPHB6, UNC93B1,
MS4A3, SH3TC1, SLC45A4, S100B, YTHDF3, NLRP3, SLC2A5, STK4, IRF2BPL, ATP2A3, SCRT2, EXOSC4, ATP2C1, SERPINF1, SCIMP, TFAM, SLC1A5, VPS26A, CXCR3, CD86, COX20, IKBKB, ZNF787, GSDMD, C1RL,
DNASE1L1, CTTN, STING1, CCT5, ATPSCKMT, NBR1, CTSS, RER1, MORN1, NPAS3, CTSB, ZNF45, DAPP1, SLC25A32, DCAF13, PARVG, OTOP2, HERPUD1, RASGRP2, TREX1, SLC15A3, PHF19, ELOVL1, ZNF484, MICAL1,
GNG2, NPBWR2, AREG, GEMIN7, GHRL, CFP, DHRS3, THAP1, SPTLC3, USF1, MADD, SRSF10, ADM5, UBE2S, PEA15, PPP1R11, MYDGF, AP2A1, DENND2D, SLC16A6, CCDC13, RHOG, ARHGEF2, KLHL26, PGGT1B,
DUSP5, LYN, PROS1, CYBC1, DAZAP1, CARD9, PRKAG2, RABGEF1, MTMR14, TIGD3, ZNF333, ZNF296, RGS14, MYBPH, H6PD, CPSF4L, ARMC5, BBS10, DNASE2, HMGA1, ARPC3, PSMB8, YWHAB, SPAG1, SP100,
SLC25A25, SEZ6L, PMFBP1, SDS, SIPA1L1, MAPK14, IRF9, SLC22A16, NKG7, ITPR2, PISD, TRIM2, GNB1, TMBIM1, CPA3, GGA1, PRR14L, PIP5K1B, FGFR1, STOML1, PML, DYNLRB2, SLC26A11, SGSH, EFCAB14,
GNAI3, SIRPB1, APOBR, PYCARD, CAP1, PEAK3, CBFB, PRND, NIBAN2, GMIP, CES1, CTSZ, ITPRIP, S100A11, ULK4, OR10J3, TMEM65, LTBR, POLD4, TARM1, PROX1, C4orf33, CSF2RA, PARVB, ETV1,
RASAL3, DNAJC13, BIRC2, TM2D3, ATOSA, IDH2, DISC1, CCDC88B, ANKRD13A, APOBEC2, LMO2, EXOSC9, PPFIBP2, SLC6A6, PSD4, RNF220, EXOC7, RAD52, FKBP1A, MAN2C1, PPARG, ACYP2, TPD52L2, TRAPPC9, GCSAML,
INPP5D, ITGAL, EXOC6, CFLAR, ZNF318, PSTPIP1, CLEC10A, PRDM10, METAP1, RMI1, HNRNPK, PALD1, GAPT, CD68, ZBED11, EMP3, WASHC4, VCPIP1, C8orf44-SGK3, PPIB, VASP, ANP32B, HELZ2, CCL22, RAB39A,
HNRNPA0, TRIM34, CBLL1, IL17RE, CIITA, USP4, DPEP2, ARHGAP31, ERLIN2, NFKB1, CEP135, MYO18A, VTA1, NMBR, NTS, ETAA1, RALGDS, TRPM2, ARF6, PPIL2, PCF11, LTC4S, TBKBP1, TGIF2, LGALS9C,
ATP6V0B, MAST4, CERS6, PAK1, FES, HK3, ANKRD13D, CEP164, SCFD2, COXFA4, ABCG1, HLA-C, ZDHHC6, VTI1A, CD1A, RFC5, PTK2, RPS3, TRAF3, GLS, TET3, AIF1, ADAP1, CYB561A3, SNX8,
PSEN1, BCL2A1, UFL1, C21orf58, NUGGC, FOXP1, RNASE2, LDB1, GTF2F2, IL19, IL10, MLKL, SEC14L1, POLR2G, MYH9, CCER2, PIK3R5, HNRNPF, INSC, CNPY3, LGALS8, TMX1, TREML2, FAM120B, BIN2,
BROX, AIDA, TM7SF3, MNT, FCER2, FBXO34, CSRNP1, GRAP2, JUP, SLA2, NADK, CFD, PLAGL1, SEC31A, ZNF821, LCP2, IL4I1, IRF7, ARAP1, STYK1, HEBP2, RBM14-RBM4, RBM14, TMT1A, PLCB2,
TTC21A, GORASP1, SPEN, MPG, KIF18B, SEMA7A, POLR3B, FAM89A, MARCHF6, RPS15, ZNF235, UBE2E1, LCE3A, MAP3K2, ASL, WT1, OXR1, UHRF2, LPP, HERC1, FLI1, CD300A, TGIF2-RAB5IF, PTPRC, AXDND1,
ETV6, DRC7, HSPE1-MOB4, HSPE1, HSPD1, GSN, SH2D3C, ICAM3, EIPR1, IQCN, CAMKK2, SLC25A15, FPR1, CAMKV, NAIF1, TRPT1, NUDT22, THAP9, TMC8, SDHAF1, IL6R, AFG2B, GATM, MYH15, MATCAP2,
ANLN, TFEC, IRAG2, HLA-B, E2F4, ST3GAL5, IL16, GSK3B, AKAP10, CCDC126, AIP, IFNAR1, EHD1, SOWAHA, PHC2, NEDD9, HIGD2B, BBS4, SLC30A6, PGAP6, ZNF219, IL17RD, FPR2, RAP1GAP2, SLC67A1,
SEMA4B, NSFL1C, MKI67, ITIH1, VAMP8, CHMP1B, RGL4, NIPAL2, DYNLT2, ERMARD, PTPN1, NBEAL2, SPI1, C16orf54, JDP2, RFX8, MILR1, CCDC137, TMEM250, ABRAXAS2, LY6E, CSK, OSBPL11, RXRA, TOP3A,
SMCR8, DYNC2H1, SIGLEC1, DBNDD1, HEPH, GPT2, EP300, MCM7, AP4M1, BIRC3, SLX4, SH3BGRL3, KAZALD1, ITGB2, EIF5, NFKBIA, RNASE10, NANS, TMA16, RPS19, LINS1, ASB7, BICD2, CLECL1, TUBA1B,
CDC42, RAD51, TADA2B, CFAP184, FBRSL1, AHCYL2, PIGV, FAM50B, TRMT6, MCM8, ZNF225, CNOT8, CASP8, XRN2, FAF1, ATG5, SLC37A2, GALK1, GBE1, S100A9, TFG, PLEKHG1, MS4A14, KAT5, WDR87,
SIPA1L3, GDPGP1, CIB1, SPNS3, KIAA1614, AGTRAP, TRAPPC10, RFTN1, CA13, GALNT3, CYP21A2, TTYH2, CMTR2, TBC1D4, EPHX3, SEPTIN9, VGLL4, SEMA6B, RNF168, GNAI2, ATXN7L1, TMEM154, ARL2BP, PLSCR1, TLK2,
TESPA1, ARHGAP9, PTK6, TMEM131L, STAP1, CUEDC1, NFX1, BTBD19, SYNJ1, LRRC25, OLFM2, SLC52A2, FBXL6, SVIP, MCL1, IQGAP1, TBC1D8, LRP10, BOC, ZUP1, VPS8, GABARAP, CEP126, ANGPTL5, TATDN1,
SH2B3, NDUFB9, BEST1, NUP155, COMT, SMIM15, NFKBIZ, UNC13D, TNFSF13B, PPP4R3B, CD163, RWDD3, CCDC59, RAB37, RPL28, WDR43, TRAPPC4, RPS25, SCNM1, LYSMD1, FMNL1, SP110, PREB, GPR62, KANSL1,
MS4A7, FAM110A, MRPL34, NUDT7, NFYC, ECT2, CGAS, C1QA, NPM2, MIF, CFL1, CEP55, VCAM1, MBNL1, TBC1D22A, RUFY1, CTSG, PURB, LAT2, DOCK10, MCUB, ITM2A, ENO4, ARHGAP30, USP3,
DIO1, KRT35, HEMGN, PUS7L, OR1E2, IRAK4, CLASRP, TOGARAM1, KLHL28, TRIB1, RRP7A, RGL1, ARPC5, SPINK4, RINL, POLR3GL, ANKRD34A, P2RY6, NFKBIE, TVP23B, RPL23, FAM111A, SLC22A4, MNDA, DYNLT4,
SP140, DHTKD1, DPY19L3, SLC4A4, KCNS3, DOCK11, DCTD, SMAP2, RXFP4, COLGALT1, TMEM168, P2RX5, OSMR, KCTD6, HEXB, ARHGAP24, RNF111, SLC25A28, PPIP5K1, RAB5A, EFHB, GYPC, GCA, FLVCR2, FCGR2B,
ZBTB45, TMIGD2, CD40, IL18BP, PPM1F, PAFAH2, MPV17, ZAR1L, BRCA2, MSX2, TMEM64, LY75-CD302, LY75, LGALS12, SETX, TRAPPC6B, CKAP2, RAPGEF2, PPRC1, CAMK1D, UBXN8, SNRPD2, QPCTL, NBN, POC5,
LY96, LYZ, GRK3, ZNF888, TOR1B, RFX1, TFAP4, MSANTD2, CTSC, OSM, DQX1, IPCEF1, FYB1, CRCP, HVCN1, NAV1, WFDC3, EIF1AD, DYNC1I1, DNTTIP1, BANF1, APOBEC3D, SLC2A6, VPS54, USP32,
LFNG, GPR141, PLEC, IKZF4, CMC2, LDHD, ALDOA, SIRT1, TNFRSF10A, PPP3CA, PAK2, HCK, SPATA20, MYBBP1A, SMIM14, CD46, HCLS1, NAIP, LYG2, LRMDA, RNASE3, RASSF1, ZNF675, MX2, ACOT11,
TRIM38, TRABD, TPMT, PTPN12, KDM1B, PLAUR, SIGLEC10, GP6, ACP3, SLC39A6, KLHL9, EPS8L3, SPA17, SIAE, RIC8A, NUDT17, BET1L, IBA57, HNRNPL, SERINC5, FRMD6, NINJ2, TNFSF10, ZNHIT1, PLOD3,
KLF7, CCDC83, TIMM9, KIAA0586, PALB2, DCTN5, BTK, WDSUB1, ZNF284, SKIC8, S100Z, ACVR1, ZNF224, LIMD2, HAX1, GOLIM4, TAMALIN, TOX, PATZ1, MITF, IKBKE, PABPC1, MED1, RPS6KC1, OTULIN,
EFTUD2, CDKN2AIP, DNAAF19, TLR9, ZNF100, RAB8A, STMND1, PPEF2, ACOX2, TLN1, SLC12A6, DGKG, CREB3, ZNF93, PRAME, PPP1CB, HAAO, TNFRSF4, PLAAT5, STAMBPL1, FLII, ZSCAN31, ECHDC1, E2F3, CDC50A,
RSU1, LILRB2, VNN2, PTRHD1, CENPO, MX1, MRPL1, ARHGAP27, RBSN, SGK3, RCC2, PBX2, LILRB4, PIEZO2, MYL12A, RPRD2, CYP19A1, CYTH4, CNOT10, NRBF2, MTMR9, PNP, CD300LF, STK11IP, IFI27L1
